Organism: Homo sapiens
Source: Enrichr library GTEx Tissues V8 2023
Set type: genes expressed above or below average in a tissue or tissue sample
Resource: https://gtexportal.org/home/

Up-regulated or higher (41):
- MYH11 (myosin heavy chain 11)
- NRP2 (neuropilin 2)
- HOXB3 (homeobox B3)
- COL4A5 (collagen type IV alpha 5 chain)
- SEMA3E (semaphorin 3E)
- SHISA3 (shisa family member 3)
- BARX1 (BARX homeobox 1)
- HOXB4 (homeobox B4)
- P2RX2 (purinergic receptor P2X 2)
- GRPR (gastrin releasing peptide receptor)
- RGMB (repulsive guidance molecule BMP co-receptor b)
- RSPO3 (R-spondin 3)
- WLS (Wnt ligand secretion mediator)
- DEFB124 (defensin beta 124)
- CYSLTR1 (cysteinyl leukotriene receptor 1)
- SYNM (synemin)
- FOXP1 (forkhead box P1)
- COL4A6 (collagen type IV alpha 6 chain)
- SCUBE1 (signal peptide, CUB domain and EGF like domain containing 1)
- MEIS1 (Meis homeobox 1)
- ANKS1A (ankyrin repeat and sterile alpha motif domain containing 1A)
- ANTXR2 (ANTXR cell adhesion molecule 2)
- MYOC (myocilin)
- HOXA4 (homeobox A4)
- DENND2A (DENN domain containing 2A)
- CHRM3 (cholinergic receptor muscarinic 3)
- EML1 (EMAP like 1)
- HPSE2 (heparanase 2 (inactive))
- FGL2 (fibrinogen like 2)
- NTN1 (netrin 1)
- PPP1R12C (protein phosphatase 1 regulatory subunit 12C)
- FOXF2 (forkhead box F2)
- ERVFRD-1 (endogenous retrovirus group FRD member 1, envelope)
- SMTN (smoothelin)
- FOXF1 (forkhead box F1)
- SEMA3A (semaphorin 3A)
- C1QTNF3 (C1q and TNF related 3)
- NKX6-1 (NK6 homeobox 1)
- SLC29A1 (solute carrier family 29 member 1 (Augustine blood group))
- MAGEB17 (MAGE family member B17)
- CACNB2 (calcium voltage-gated channel auxiliary subunit beta 2)

Gene set: Esophagus - Gastroesophageal Junction Male 60-69
